Organism: Homo sapiens
Source: Enrichr library Rare Diseases AutoRIF Gene Lists
Set type: genes associated with a disease
Resource: https://amp.pharm.mssm.edu/geneshot/

Genes (162):
ABCB6, ABHD12, ABO, ACD, ACE, AGK, ASPH, ATR, BAX, BCL6, BCOR, BFSP1, BFSP2, BLTP1, BMP4, BOLL, C2, C3, CAPN15, CAPRIN2, CASP3, CDKL5, CHAT, CHIA, CHKB,
CHML, CHRM3, CIMAP3, CREB1, CRIM1, CRYAA, CRYBA4, CRYBB2, CRYGC, CTDP1, CYP1B1, CYP2U1, DDHD1, DDHD2, DGKE, DMBX1, DMD, DPT, EBP, EHD1, EN1, EN2, EPS15, ERG, ESR1,
EYS, F2, FAS, FAT1, FGF4, FGF7, FGF8, FGF9, FKRP, FOXA1, FOXA2, FOXC1, FOXE3, FOXH1, GAL, GCNT2, GDF3, GDF6, GJA3, GJA8, GREM2, HDAC1, HMX1, HSF4, IPO13,
LEF1, LGR4, LIM2, LMX1A, LRP6, MAF, MAFF, MAP2K1, MBP, MCC, MIP, MITF, MLN, NAT2, NBN, NCOA6, OCRL, OPN3, OTC, OTX2, PAX6, PCYT1A, PGD, PIGA, PIP,
PITX2, PITX3, PNPLA6, POLE, POMT1, POMT2, PROX1, PTDSS1, PXDN, RAB18, RAB3GAP1, RAB3GAP2, RABGAP1, RAD50, RAI2, RAP1A, RAP1B, RARS1, RAX, RD3, REN, RET, RGS7, RHO, RPE,
SERAC1, SIX3, SIX6, SLC20A2, SLC2A1, SMAD4, SMS, SNAI1, SOX1, SOX10, SOX2, SOX3, SOX8, SOX9, SRD5A2, SRI, SRY, STAR, STAU2, STS, TAFAZZIN, TBC1D20, TDRD7, TFAP2A, TFAP2C,
TG, TMEM114, TOX, TTPA, TUBA1A, UBE2I, VIM, VSX2, WNT1, WNT3, WT1, ZEB2

Gene set: Microphthalmia cataract
